# HB34 (AT3G28920)

Organism: Arabidopsis thaliana
Source: AGRIS AtRegNet

Confirmed direct targets, PMID 25533953 (7):
- CESA4 (cellulose synthase A4)
- FRA8 (Exostosin family protein)
- IRX1 (cellulose synthase family protein)
- CYP98A3 (cytochrome P450, family 98, subfamily A, polypeptide 3)
- LAC17 (laccase 17)
- PHB (Homeobox-leucine zipper family protein / lipid-binding START domain-containing protein)
- AT5G60720 (electron transporter, putative (Protein of unknown function, DUF547))
